Organism: Rattus norvegicus
Source: miEAA, miRWalk GO mature

microRNAs (1):
- rno-miR-499-5p

microRNA set: GO0061036 positive regulation of cartilage development
